Cell type: B cell, Intrahepatic cholangio
Species: Homo sapiens
Database: CellMarker 2.0
Cell Ontology: CL:0000236
Papers: Identification of Four Immune Subtypes Characterized by Distinct Composition and Functions of Tumor Microenvironment in Intrahepatic Cholangiocarcinoma. Hepatology (Baltimore, Md.) 2019 (PMID 31875970)
Tissue: Intrahepatic cholangio
Condition: normal

Marker genes (1):
- MS4A1 (membrane spanning 4-domains A1): reported as CD20; experiment (PMID 31875970)
